mitochondrial respiratory chain complex IV assembly
Caenorhabditis elegans, Gene Ontology annotations

The aggregation, arrangement and bonding together of a set of components to form respiratory chain complex IV (also known as cytochrome c oxidase) in the mitochondrial inner membrane.

Identifier: GO:0033617
Synonyms: mitochondrial cytochrome c oxidase assembly; mitochondrial cytochrome c oxidase complex assembly
Parent terms: is a respiratory chain complex IV assembly; is a mitochondrial respiratory chain complex assembly
Aspect: biological process
Evidence codes: IBA biological aspect of ancestor; IEA electronic annotation; IMP mutant phenotype

Genes annotated directly (4):
- coa-3 (Cytochrome c oxidase assembly factor 3): involved in, IEA; IBA
- T20D3.14 (CHCH domain-containing protein): involved in, IEA; IBA
- Y53F4B.14 (Protein PET100 homolog, mitochondrial;TPX2 domain-containing protein): involved in, IEA; IBA
- cox-16 (Cytochrome c oxidase assembly protein COX16 homolog, mitochondrial): involved in, IMP PMID:29355485; IBA

Genes annotated directly: involved in, IBA (7):
cox-17, sco-1, cox-19, sft-1, coa-5, coa-1, cox-18
